# negative regulation of chaperone-mediated autophagy

Organism: Xenopus tropicalis
Source: Gene Ontology annotations
Aspect: biological process
Evidence codes: IEA electronic annotation

Any process that stops, prevents or reduces the frequency, rate or extent of chaperone-mediated autophagy.

Genes annotated directly (1):
- ctsa (cathepsin A): acts upstream of or within, IEA

Identifier: GO:1904715
Synonyms: down regulation of chaperone-mediated autophagy; down-regulation of chaperone-mediated autophagy; downregulation of chaperone-mediated autophagy
Parent terms: is a negative regulation of autophagy; is a negative regulation of protein catabolic process; is a regulation of chaperone-mediated autophagy
Regulates: negatively regulates chaperone-mediated autophagy
